Factor: EcR (Ecdysone receptor)
Species: Drosophila melanogaster
Database: GTRD 18.06
Method: at least one ChIP-seq meta-cluster of the factor in the promoter, -1000 to +100 bp from the transcription start site

Bound genes (32):
lncRNA:CR44522, CG7289, Sf3b6, CG5953, corto, lncRNA:CR44773, CG46321, Taf11, Hr3, CG30089, lncRNA:CR46322, lncRNA:CR44867, Cln7, alt, lectin-28C, lncRNA:CR46075, MESR6, BNIP3, lncRNA:CR43988, CG1888, sgg, Hsp27, lncRNA:CR46006, CG32369, porin,
Hex-A, jing, Hml, lncRNA:CR44868, vri, CG6287, lncRNA:CR44034
